# glutathione metabolic process

Organism: Sus scrofa
Source: Gene Ontology annotations
Aspect: biological process
Evidence codes: IBA biological aspect of ancestor; IDA direct assay; IEA electronic annotation; ISS sequence or structural similarity

The chemical reactions and pathways involving glutathione, the tripeptide glutamylcysteinylglycine, which acts as a coenzyme for some enzymes and as an antioxidant in the protection of sulfhydryl groups in enzymes and other proteins; it has a specific role in the reduction of hydrogen peroxide (H2O2) and oxidized ascorbate, and it participates in the gamma-glutamyl cycle.

Genes annotated directly (5):
- ETHE1 (ETHE1 persulfide dioxygenase): involved in, IEA; IBA
- GSTA1 (glutathione S-transferase alpha 1): involved in, IBA; ISS
- GSR (glutathione-disulfide reductase): involved in, IEA; IBA
- FMO1 (flavin containing dimethylaniline monoxygenase 1): involved in, IDA PMID:15144220; IEA
- SOD1 (superoxide dismutase 1): involved in, ISS

Genes annotated directly: involved in, IEA (6):
- CTNS (cystinosin, lysosomal cystine transporter)
- GGT1 (gamma-glutamyltransferase 1)
- GGT5 (gamma-glutamyltransferase 5)
- GGT7 (gamma-glutamyltransferase 7)
- MMACHC (metabolism of cobalamin associated C)
- NIT1 (nitrilase 1)

Genes annotated directly: involved in, IBA (11):
A0A287ASH7, F1SL35, GPX1, GSTO1, GSTT4, HPGDS, LOC100510917, LOC100526118, LOC106510200, TXNRD1, TXNRD2

Genes annotated directly: involved in, IBA; IEA (8):
A0A8W4FJQ9, GSTA4, GSTM3, GSTO2, I3L5Q9, LOC100153094, LOC100739163, LOC100739508

Further genes annotated to more specific terms (9):
SLC1A1, GCLC, CHAC2, OPLAH, DPEP1, GSS, CNDP2, GCLM, CHAC1

Identifier: GO:0006749
Synonyms: glutathione metabolism
Parent terms: is a modified amino acid metabolic process; is a sulfur compound metabolic process
Child terms with annotated genes: glutathione biosynthetic process (5); glutathione catabolic process (8)
